Transcription factor: MYF5 (myogenic factor 5)
Species: Homo sapiens
Database: ChEA3 tissue library, prostate
Content: genes co-expressed with the factor in samples of this tissue

Co-expressed genes (300):
RP11-693J15.3, RPL7P2, AP002530.2, BHLHE23, HIGD1AP5, RP11-93I21.2, AC079354.6, RP11-112N19.1, BOLA3P2, CTC-281F24.2, CRYGFP, RP11-66N11.6, RP1-37N7.5, RP4-718P11.1, RPL17P45, RPS20P20, RPS5P2, OR7E140P, C7orf57, NDUFA5P11, RPL31P33, AVP, KRTAP10-10, CTBP2P5, CHCHD2P7,
RP11-589C21.1, RPL23AP89, YWHAQP6, GAPDHP49, VDAC1P9, PRMT8, RPL21P40, LAMTOR3P1, RP11-677O4.4, RP11-83M16.4, CLMB, RP11-137F15.1, RP11-618K16.4, NANOGP2, AC117947.1, BRD7P6, RP11-1060J15.5, NKAIN4, RP11-69L16.3, RP11-107K17.2, CERS3, TMSB4XP1, PRSS3P2, FTH1, SPX,
KRT31, RP11-317B7.2, AF013593.1, AC003005.4, RPL36AP39, PPY, RPL21P47, RPL17P3, MORF4L1P7, RAB38, RP11-553E24.1, RPL31P3, UBA52P7, SPAM1, LGALS7B, AC007041.2, TAC3, ARTN, TXNP1, GAST, RP11-368P15.1, HSPE1P1, RAB32, RP11-221H10.2, LRRC37A14P,
UNGP3, CTD-2282P23.1, RP11-810D13.1, RBM43P1, NOVA2, EEF1B2P4, LGALS7, KRT17, OR2S1P, AC005017.2, LCE2B, AC000081.2, LCE3D, MTND1P4, MAP1LC3B, BLOC1S2, HIPK4, TPT1P7, RP11-85L21.5, DLK2, RP11-815I9.5, RP11-124D9.1, RP11-638I2.10, SDR9C7, RPL23AP44,
COPZ2, RPL32P33, OPRPN, PDCL3P5, PYCARD, SDF2L1, IFNWP9, KRT18P33, GJB6, CAPNS2, RP11-161H23.8, RAET1G, RPL17P37, OR10Y1P, RP11-95M15.2, AVPI1, RHBDL1, AC009133.22, DCP1B, PPP1R14C, CDH16, RP13-228J13.5, RP11-445N18.3, CYP4F22, SULT1E1,
RP11-112N19.2, ATP6V0CP3, PRELID1P4, LCE1C, SUGCT, OR4P1P, DERA, RP11-137P24.5, AC005838.2, CMC4, SERP2, RNF128, STK33P1, MT1P1, YWHAZP7, RP11-392E22.3, RHOD, AP3S1, PFN1P9, HSF2BP, RP11-435P24.2, CAVIN3, AC092570.3, ZNF524, CNN2P1,
ATP1B3P1, RPS6P2, ST6GALNAC2, RP11-1O7.1, MPST, ZDHHC20P1, NCK1, COMMD8, RP11-744D14.1, RP11-632K20.8, RP3-522P13.1, RP5-988G15.1, LL22NC03-23C6.15, MMP28, AC022819.1, GUCY2F, SERPINB5, RPL21P134, DUSP14, RP4-667H12.4, HNRNPA1P19, MFAP2, C8orf44-SGK3, CPA2, FEZ1,
RP11-927P21.4, SLC2A9, TPD52L1, RPL30P7, EREG, HSPA8P19, IGHV3-76, RTTN, RP11-241F15.5, PHLDA2, BET1, RPL32P28, AVEN, RP11-599B13.6, DTD1, RPSAP51, RP11-212F11.1, ETHE1, ACTR3BP4, RP3-472M2.2, RP11-710M11.1, ATP5MC1P6, RP11-439A17.5, CDK2AP2, RPS10P16,
GJB5, CITED4, TNFSF12-TNFSF13, MTHFD2P2, IGKV1OR2-108, C4BPAP2, PYROXD1, STX8P1, RPL10AP3, GAPDHP24, SERPINE2, MOSPD1, CTA-276O3.4, C8orf88, AC006153.3, PRKRA, LGALS9B, RP11-217O12.1, SNX24, JMJD7, KRT10, OR4N5, RPS12P23, TSPO, XRCC6P3,
GSTP1, ALG5, RP11-252P18.1, RPS7P8, RP11-79E3.1, RPL7P45, SLC31A2, GGACT, IFT43, RRAD, RP11-266I3.8, TANK, RP3-382I10.2, SUPT20HL1, RP11-571M6.15, MTCYBP27, RP4-539M6.19, AC254995.1, NFE2L2, RPL21P112, KRT14, ZNF165, RND3, AL022067.1, RP11-719K4.3,
C1orf122, HIKESHI, SNAI2, AC129492.1, MAP3K7CL, EIF4EBP1, RP4-552O12.1, DERL2, RP11-366M4.2, AREG, PNRC1, CFAP46, RPL21P107, ADH5P4, TIGAR, TMSB4XP2, NDUFAB1P1, ETNK2, RP11-310E22.6, GPR87, SOX15, CFAP300, SARS1, SELENOK, RP3-428A13.1,
TMEM243, RP11-296L20.1, IL1A, TRBV22-1, RP6-191P20.3, SOCS1, RP3-380C13.2, MRPL32P1, HNRNPA1P38, SYT8, KRT18P13, HSPB2, CAV2, KLK9, RPS2P2, CTD-2151A2.3, OSTC, NDUFC2-KCTD14, DYNLT2B, CXCL2, MTND2P21, COPS8, OR10J5, S100A14, OSTF1
